# gamma-aminobutyric acid:proton antiporter activity

Organism: Macaca mulatta
Source: Gene Ontology annotations
Aspect: molecular function
Evidence codes: IEA electronic annotation

Enables the transfer of a solute or solutes from one side of a membrane to the other according to the reaction: 4-aminobutanoate(out) + H+(in) = 4-aminobutanoate(in) + H+(out).

Genes annotated directly (1):
- SLC32A1 (solute carrier family 32 member 1): enables, IEA

Identifier: GO:0140800
Parent terms: is a proton transmembrane transporter activity; is a gamma-aminobutyric acid transmembrane transporter activity; is a secondary active monocarboxylate transmembrane transporter activity; is a amino acid:monoatomic cation antiporter activity
